PMC10247733-41408 2023 863 MOESM2 ESM.pdf-380-PDPK1 PDPK1
Homo sapiens, Enrichr library Rummagene kinases

Study: PMC10247733
Set type: gene sets mined from supplementary tables of open-access papers
Resource: https://rummagene.com/

Genes (41):
- NHERF4 (NHERF family PDZ scaffold protein 4)
- PDPN (podoplanin)
- PDPR (pyruvate dehydrogenase phosphatase regulatory subunit)
- PDRG1 (p53 and DNA damage regulated 1)
- PDS5A (PDS5 cohesin associated factor A)
- PDS5B (PDS5 cohesin associated factor B)
- PDSS1 (decaprenyl diphosphate synthase subunit 1)
- PDSS2 (decaprenyl diphosphate synthase subunit 2)
- PDX1 (pancreatic and duodenal homeobox 1)
- PDXDC1 (pyridoxal dependent decarboxylase domain containing 1)
- PDXDC2P (pyridoxal dependent decarboxylase domain containing 2, pseudogene)
- PDXK (pyridoxal kinase)
- PDXP (pyridoxal phosphatase)
- PDYN (prodynorphin)
- PDZD11 (PDZ domain containing 11)
- PDZD2 (PDZ domain containing 2)
- PDZD4 (PDZ domain containing 4)
- PDZD7 (PDZ domain containing 7)
- PDZD8 (PDZ domain containing 8)
- PDZD9 (PDZ domain containing 9)
- PDZK1 (PDZ domain containing 1)
- PDZK1IP1 (PDZK1 interacting protein 1)
- PDZK1P1 (PDZ domain containing 1 pseudogene 1)
- PDZRN3 (PDZ domain containing ring finger 3)
- PDZRN4 (PDZ domain containing ring finger 4)
- PEA15 (proliferation and apoptosis adaptor protein 15)
- PEAK1 (pseudopodium enriched atypical kinase 1)
- PEAR1 (platelet endothelial aggregation receptor 1)
- PEBP1 (phosphatidylethanolamine binding protein 1)
- PEBP4 (phosphatidylethanolamine binding protein 4)
- PECAM1 (platelet and endothelial cell adhesion molecule 1)
- PECR (peroxisomal trans-2-enoyl-CoA reductase)
- PEF1 (penta-EF-hand domain containing 1)
- PEG10 (paternally expressed 10)
- PEG3 (paternally expressed 3)
- PELI1 (pellino E3 ubiquitin protein ligase 1)
- PELI2 (pellino E3 ubiquitin protein ligase family member 2)
- PELI3 (pellino E3 ubiquitin protein ligase family member 3)
- PELO (pelota mRNA surveillance and ribosome rescue factor)
- PELP1 (proline, glutamate and leucine rich protein 1)
- PEMT (phosphatidylethanolamine N-methyltransferase)
